RNA polymerase I transcription regulatory region sequence-specific DNA binding
Homo sapiens, Harmonizome dataset GO Molecular Function Annotations 2023

Interacting selectively and non-covalently with a specific sequence of DNA that is part of a regulatory region that controls the transcription of a gene or cistron by RNA polymerase I. (Gene Ontology, GO_0001163)

Link: http://amigo.geneontology.org/amigo/term/GO:0001163
Set type: molecular function
Association: gene-molecular function associations from curated gene annotations
Measurement: association by literature curation

Genes (10):
- BAZ2A (bromodomain adjacent to zinc finger domain 2A)
- PIH1D1 (PIH1 domain containing 1)
- RRN3 (RNA polymerase I transcription factor RRN3)
- SMARCA4 (SWI/SNF related BAF chromatin remodeling complex subunit ATPase 4)
- SMARCB1 (SWI/SNF related BAF chromatin remodeling complex subunit B1)
- TAF1B (TATA-box binding protein associated factor, RNA polymerase I subunit B)
- TAF1C (TATA-box binding protein associated factor, RNA polymerase I subunit C)
- UBTF (upstream binding transcription factor)
- UBTFL1 (upstream binding transcription factor like 1)
- UBTFL6 (UBTF like 6 (pseudogene))
